Organism: Homo sapiens
Source: Harmonizome dataset NURSA Protein Complexes
Set type: protein complex
Association: protein-protein complex associations by identification of protein in complex recovered using IP-MS
Measurement: protein complex by immuno-precipitation followed by mass spectrometry

Genes (108):
PEG3, EEF1G, TUBA1C, DCD, HSPB1, ADD3, PATL1, C17orf75, PCBP1, PUM1, CCT8, CCT3, WDR70, RUVBL1, CLTC, HSPD1, ENPP2, TRIM28, EEF1A2, LARS1, CCT7, HNRNPU, EPRS1, CLCF1, MOSPD2,
EEF1A1, CAPRIN1, RPL6, RHOBTB1, EIF4G3, SPATA2, TUBB4B, TUBA3E, TUBB, HSP90AB1, TUBB6, CNOT12, GNGT1, KARS1, EIF4A1, IQGAP1, CNOT3, CCNT1, MYG1, HSPA1B, HSPA8, ACTG1, CDK5, DSP, SCYL2,
UBAP2L, UNC45A, TRMT13, HSPA1L, EIF4A2, HEXIM1, ASAP2, TUBB2A, CYLD, MYH9, ELOC, VCL, CLTCL1, CLINT1, MARS1, LARP7, AHNAK, KCTD3, HSP90AA1, VIM, BRD4, ACTG2, ANKRD12, RUVBL2, ADD1,
DDX3X, PPFIBP1, CLASP1, CNOT9, SEPTIN9, CDK9, SPAG5, DIAPH3, CAD, CLASP2, TRIP13, KIF11, CNOT1, MYH11, SYNE2, EIF4G1, C4B, PLIN3, SEC16A, FLNA, SHKBP1, HSPA6, PCMT1, MEPCE, PTK2B,
PCBP2, FAM91A1, HSPA5, HSPA2, UBA52, SQSTM1, TRIP11, CCT2

Set: CBC541 (CYLD)
